RABEPRAZOLE
Homo sapiens, Harmonizome dataset DGIdb Drug Targets 2026

A sulfoxide that has formula C18H21N3O3S. (Chemical Entities of Biological Interest Ontology, CHEBI_8768)

Link: https://dgidb.org/results?searchType=drug&searchTerms=RABEPRAZOLE
Set type: drug
Association: protein-drug associations by data aggregation and curation
Measurement: association by data aggregation

Genes (20):
- HEXB (hexosaminidase subunit beta)
- ATP4A (ATPase H+/K+ transporting subunit alpha)
- ATP4B (ATPase H+/K+ transporting subunit beta)
- IL10 (interleukin 10)
- TNF (tumor necrosis factor)
- FGFR2 (fibroblast growth factor receptor 2)
- FLT4 (fms related receptor tyrosine kinase 4)
- FLT1 (fms related receptor tyrosine kinase 1)
- FGFR3 (fibroblast growth factor receptor 3)
- ALOX15B (arachidonate 15-lipoxygenase type B)
- FGFR1 (fibroblast growth factor receptor 1)
- PDGFRA (platelet derived growth factor receptor alpha)
- KDR (kinase insert domain receptor)
- BRAF (B-Raf proto-oncogene, serine/threonine kinase)
- PDGFRB (platelet derived growth factor receptor beta)
- ALDH1A1 (aldehyde dehydrogenase 1 family member A1)
- MAPT (microtubule associated protein tau)
- CYP2C19 (cytochrome P450 family 2 subfamily C member 19)
- VDR (vitamin D receptor)
- EHMT2 (euchromatic histone lysine methyltransferase 2)
